Oligodendrocyte CL0000128
Homo sapiens, Enrichr library Azimuth Cell Types 2021

Set type: marker genes of a cell type
Resource: https://azimuth.hubmapconsortium.org/

Genes (10):
- ST18 (ST18 C2H2C-type zinc finger transcription factor)
- ENPP2 (ectonucleotide pyrophosphatase/phosphodiesterase 2)
- CTNNA3 (catenin alpha 3)
- RNF220 (ring finger protein 220)
- MOBP (myelin associated oligodendrocyte basic protein)
- PLP1 (proteolipid protein 1)
- NCKAP5 (NCK associated protein 5)
- SLC44A1 (solute carrier family 44 member 1)
- MBP (myelin basic protein)
- QKI (QKI, KH domain containing RNA binding)
